tubulin binding
Rattus norvegicus, Gene Ontology annotations

Binding to monomeric or multimeric forms of tubulin, including microtubules.

Identifier: GO:0015631
Parent terms: is a cytoskeletal protein binding
Child terms with annotated genes: microtubule binding (280); alpha-tubulin binding (44); gamma-tubulin binding (34); beta-tubulin binding (44)
Aspect: molecular function
Further genes annotated only to more specific terms: 320
Evidence codes: IBA biological aspect of ancestor; IDA direct assay; IEA electronic annotation; IPI physical interaction; ISO sequence orthology; ISS sequence or structural similarity; TAS traceable author statement

Genes annotated directly (12):
- Gphn (gephyrin): enables, TAS PMID:1319186
- Stmn3 (stathmin 3): enables, TAS PMID:9788875; IBA
- Ttll4 (tubulin tyrosine ligase like 4): enables, IBA; IEA; ISO
- Ttll6 (tubulin tyrosine ligase like 6): enables, IBA; ISO
- Rita1l1 (RBPJ interacting and tubulin associated 1 like 1): enables, IEA; IBA
- Sgip1 (SH3GL interacting endocytic adaptor 1): enables, IPI with UniProtKB:P02554 PMID:17626015; ISO
- Agbl1 (AGBL carboxypeptidase 1): enables, IBA; ISO
- Agbl5 (AGBL carboxypeptidase 5): enables, ISS; IBA; ISO
- Map1lc3b (microtubule-associated protein 1 light chain 3 beta): enables, IDA PMID:7908909
- Ncald (neurocalcin delta): enables, IBA; IEA; ISO
- Stmn1 (stathmin 1): enables, IBA; IEA; ISO
- Klc1 (kinesin light chain 1): enables, IDA PMID:15935053

Genes annotated directly: enables, IEA (10):
Cacybp, Ckap5, Clasp1, LOC102551813, Map2, Map4, Mapt, Rps3l1, Tbcc, Togaram1

Genes annotated directly: enables, IEA; ISS; IBA; ISO (4):
Ift81, Rita1, Tppp, Tppp3

Genes annotated directly: enables, IBA (13):
- Ttll13 (tubulin tyrosine ligase like 13)
- Ttll5 (tubulin tyrosine ligase like 5)
- Agbl3 (AGBL carboxypeptidase 3)
- Agbl2 (AGBL carboxypeptidase 2)
- Stmn4 (stathmin 4)
- Ttll11 (tubulin tyrosine ligase like 11)
- Tbca (tubulin folding cofactor A)
- Ttll1 (TTL family tubulin polyglutamylase complex subunit L1)
- Ttll9 (tubulin tyrosine ligase like 9)
- Stmn2 (stathmin 2)
- Ttll2 (tubulin tyrosine ligase like 2)
- Stmnd1 (stathmin domain containing 1)
- LOC102546674 (uncharacterized LOC102546674)

Genes annotated directly: enables, ISO (18):
Agbl4, Agtpbp1, Atf5, Bccip, Clip1, Cpap, Dyrk1a, Hdgf, Map1a, Map1s, Map7d3, Nlrp5, Rps3, Snca, Strbp, Tpgs1, Tpr, Unc5c

Genes annotated directly: enables, ISS; ISO (6):
Dctn1 Hdgfl3 Eml1 Gja1 Birc5 Eml2

Genes annotated directly: enables, IEA; ISO (15):
- Cdk5rap2 (CDK5 regulatory subunit associated protein 2)
- Cep135 (centrosomal protein 135)
- Dag1 (dystroglycan 1)
- Fyn (FYN proto-oncogene, Src family tyrosine kinase)
- Katnip (katanin interacting protein)
- Kif14 (kinesin family member 14)
- Lrrk2 (leucine-rich repeat kinase 2)
- Nefl (neurofilament light chain)
- Numa1 (nuclear mitotic apparatus protein 1)
- Padi6 (peptidyl arginine deiminase 6)
- Phf6 (PHD finger protein 6)
- Ppp1r42 (protein phosphatase 1, regulatory subunit 42)
- Prkn (parkin RBR E3 ubiquitin protein ligase)
- Prnp (prion protein)
- Prune1 (prune exopolyphosphatase 1)
